cation channel complex
Homo sapiens, Harmonizome dataset GO Cellular Component Annotations 2015

An ion channel complex through which cations pass. (Gene Ontology, GO_0034703)

Link: http://amigo.geneontology.org/amigo/term/GO:0034703
Set type: cellular component

Genes (160):
KCNA5, CACNA2D2, KCNJ2, KCNH5, KCNA7, SCNN1A, KCNAB2, KCNJ6, KCNA4, CACNA2D3, CNGB1, DPP6, TRDN, PDE4D, KCNG1, HCN2, SCNN1G, CATSPERG, KCNS2, SCN11A, KCNMA1, KCNIP4, CACNA1E, KCNJ5, KCNK2,
KCNA10, CNTNAP1, DLG4, CAMK2D, KCNS3, KCNJ1, PKD1L1, KCNIP3, CACNA1D, KCNQ4, CACNA1H, CACNG7, CACNG6, PKD1L3, SCNN1B, TRPC4, CACNA1S, KCNK6, TRPC5, KCNC3, SCN1B, SCN2B, SCN4A, KCNK4, HSPA2,
KCNJ3, KCNMB2, CNTNAP2, CATSPER1, KCNB1, KCNA6, SCN3A, AKAP9, KCNE5, CACNG8, CATSPER3, MICU1, RYR2, KCNMB1, KCNQ5, KCNIP2, CACNG3, KCNH4, KCNQ3, KCNV1, KCNE3, KCNAB1, KCNT1, SCN2A, MCUB,
KCNN4, SCN7A, NOS1AP, KCNV2, KCNK1, KCNF1, ATP2A1, PTPA, NOS1, SCN8A, DLG2, KCNA3, KCNA2, PRKACA, CACNB2, KCNJ4, CACNA1C, CATSPERB, CATSPERE, PDE4B, KCNJ16, KCNC1, CACNG2, SCN4B, CATSPERD,
KCNMB4, CACNA1G, KCNS1, KCNQ2, KCNJ8, CATSPER2, KCNH1, FKBP1B, AKAP6, CACNB3, KCNMB3, CACNG4, HERPUD1, MICU2, KCNE1, CACNA1B, ABCC9, KCNT2, CTTN, SMDT1, KCNQ1, CACNG1, KCNH2, CNTN2, KCND3,
KCNN1, KCND2, KCNU1, KCNJ11, CACNA2D4, MCU, CACNB1, KCNC4, SCN1A, KCNG4, SCN5A, KCNJ14, KCNIP1, SCN10A, PKD2L1, CACNA1F, CASQ2, KCNA1, KCNE2, ABCC8, SCN3B, KCNC2, SCN9A, LRRC26, KCND1,
CACNA1A, CACNA1I, PPM1A, KCNG2, KCNB2, SESTD1, CATSPER4, CACNA2D1, KCNG3, CACNB4
